Organism: Homo sapiens
Source: Harmonizome dataset Pathway Commons Protein-Protein Interactions
Set type: interacting protein
Association: protein-protein associations from low-throughput or high-throughput protein-protein interaction data
Measurement: association by data aggregation

Genes (535):
TUBB1, EIF3I, SEPTIN7, HSPA5, RBBP5, SMC3, IPO5, CUL1, OXSR1, CCT8, NONO, SFPQ, SHOC2, INTS13, RIF1, DDX1, PFKM, HSPA8, SPTAN1, RPS6KB2, SF3A1, MED4, TTK, MAP2K2, SNRNP200,
PPP2R1A, U2SURP, NCAPG, ACTL6A, MLKL, TUFM, EEF1A1, PABPC1, NBN, CPSF3, NIPBL, RPL8, FIP1L1, XPO6, RPS18, AFG2A, THOC1, NELFB, SMARCE1, TUBA4A, SRSF1, FANCI, HNRNPAB, RPL13, PCF11,
NIBAN2, BRD8, RBM45, NDC80, PHGDH, OLA1, CPSF7, HNRNPR, PAK1, RBM17, HDAC2, SMARCC1, COPB1, TUBGCP2, USP39, KMT2D, EIF4G2, PRPF6, CDC73, RPLP0, FASN, CSE1L, PSMC5, MDN1, PLEC,
BZW1, UBE2M, SEC23B, SNRNP70, SNRPB2, EIF3H, FUBP1, RBMX, NCOR2, ARHGEF1, RING1, DMAP1, PLRG1, SMARCD1, EIF2S3, WDR18, IRF2BPL, DDX39B, PNN, RAD50, SNUPN, VRK1, CLP1, RFC2, DNAJA1,
TWF1, HNRNPH1, AURKB, YBX3, SRP72, KPNB1, AP3B1, MAD1L1, PSMD11, POLR1C, HLTF, RPL12, PPP2R1B, KPNA1, SMC2, ROCK2, BZW2, SUGT1, GSDME, ORC2, CCT5, CHD3, PDCD6IP, DOCK1, HNRNPD,
TUBB3, PDLIM7, ILF2, HTATSF1, DYNC1H1, PRKAG1, DHX9, ARF4, RFC4, AURKA, KIF2C, EXOC2, RNF26, RFC5, TBL1XR1, GSPT1, TUBB4B, SHROOM3, LMNA, HSP90B1, ANLN, HNRNPA2B1, MATR3, KDM1A, TOX4,
TUBB, HSP90AA1, SCYL2, HELLS, EIF3L, ARHGEF2, SNRNP40, UCHL5, CCT7, RNF7, VPS33B, NUP37, ARFGEF2, SND1, PSMD2, CDC16, IK, RTCB, PARVA, ACTR1A, EIF5B, SNW1, CDKN2AIP, SRSF11, LIMS1,
ACTR2, AFG2B, GTF3C2, MAP2K3, TIAL1, PAXIP1, RPL31, APBB1IP, NOLC1, MRE11, U2AF2, U2AF1, NR2F2, DCTN1, ZNF326, SF3B4, ENAH, TUBG1, SYMPK, BAZ1A, HNRNPM, PSMD1, SNRPD3, GTPBP4, SRSF7,
TMPO, POLE, SMARCA2, HNRNPC, RUVBL2, DDX23, EHD4, PSMC2, RBM4, WAPL, HNRNPU, CCT6A, CCT4, CDC27, PAK4, ANXA7, CHD4, NUDC, TUBA3E, TAF12, GATAD2B, CDK3, ETV6, PRPF19, ADNP,
SEH1L, MORF4L1, TAOK1, HSP90AB1, SF3B2, KPNA2, ILF3, DHX15, DDX19A, DDX19B, FUS, GTF3C3, PSMD13, ARF5, SQSTM1, RPS25, BUB3, NUP155, G3BP2, PARVB, POLR2E, FERMT1, ARID1A, HSPA12A, COPA,
DDX5, SF3B1, GATAD2A, ETF1, RBM39, MTA2, SRSF2, THRAP3, LRWD1, FHOD1, HDAC1, EHD1, EIF3G, SMC1A, HIP1R, EIF4A1, PURA, ABCF1, RBBP7, UBL4A, PRKDC, CDC23, EXOC4, EPPK1, ZNF638,
RANBP2, PUF60, CPSF2, CCNT1, EXOC5, MLH1, SMARCB1, HNRNPA0, DDX39A, DYNC1LI2, EIF2S1, ELAVL1, API5, LDLRAP1, TARDBP, CHERP, SF3B3, PKP3, SMARCAD1, CDK1, SRP19, XRN2, COPS3, NFIC, HIRA,
ATR, DSP, TRIM28, HDLBP, SYNCRIP, KIFBP, PCBP2, CTTN, SMC4, KTI12, VIM, PSMC4, CHD1L, GEMIN4, RFC3, NR2F6, CDK9, RUVBL1, DDX17, EFTUD2, RPL22, CCT3, XRCC6, CPSF4, DIAPH3,
RALY, MBD3, KIF11, RBM14, STAG1, HSPB1, RPS3, BCAS2, DEPDC7, NELFCD, DCTN2, HNRNPF, DDX3X, FEN1, AP1B1, WIZ, RPL19, SRRM2, ILK, RACGAP1, SMARCA5, PBRM1, UPF2, ARCN1, BRIX1,
GNA14, MAP2K7, RPL7A, VASP, NACC1, PWP1, CHEK1, UPF1, RCOR1, SEC31B, HSPD1, BABAM1, PIK3R4, EXOSC10, CDK12, EIF2S2, GTF3C1, COPS5, DRG1, RBM15, CKAP5, GULP1, TRIP13, KIF4A, HNRNPA1,
ATM, MVP, RANGAP1, DIAPH1, SRP68, ABCF3, SF3A3, MSH2, PABPN1, KIF27, LRRC47, CAND1, SUPV3L1, UNC45A, CSTF3, INTS3, LRRC40, TAF9, FYTTD1, PUM2, MSH6, COPB2, CSK, PFKP, ATRX,
TRUB1, HBS1L, SMARCC2, SRP54, EXOC1, EEFSEC, UBA5, DPF2, COPS6, RIOK1, ECPAS, STUB1, NCOR1, WDR5, HNRNPK, EXOSC7, RPS19, NCAPH, PICALM, SMN2, USP48, EXOSC6, EBNA1BP2, SART1, ACIN1,
CAPG, TCP1, GTF2I, PSMC6, PLK1, DDX41, GTF3C4, RPS6KA4, BUB1B, DDX46, BCL7C, RPL36, RPL23A, AHNAK, SETX, EXOC3, RAD18, RNF2, CCT2, TRAP1, CPNE3, INTS1, ANAPC1, ARAP1, TRIP12,
RAE1, BTAF1, NSUN5, POLD1, PTBP1, MORF4L2, CNOT1, ACTB, EXOC7, EIF4A3, SRSF3, NUF2, NSF, MAGED2, DNM1L, DDX21, WDR33, CCNB1, CHD7, NR2C2, MYH9, INTS12, BUB1, CTNNA1, RPL3,
DDX42, NCAPD2, PRPF40A, TSG101, RPS14, KHDRBS1, PSMC3, DOCK2, RPL4, UBC, MYO15B, PRPF8, PARP4, TLN1, SMCHD1, PSMD12, SRSF6, KIF21A, LUC7L2, AQR, COPG1, GCN1, PELP1, SRSF5, NUP153,
BCLAF1, TUBGCP3, SEPTIN9, SRRM1, PSMC1, PKN2, METTL13, YY1, SPTBN1, HNRNPA3, POLR2A, CHD8, CAPZA1, POGZ, CPSF1, RAD21, BLM, UBE2N, EIF3E, DIDO1, THOC2, COPG2, ORC3, RBM10, DHX8,
YTHDC2, DNM2, IQGAP1, EPS8L2, DNAJC13, PSMD3, NUCLEOLIN, CDC5L, IPO9, PPP1CA

Gene list: UBE2Q1
ubiquitin-conjugating enzyme E2Q family member 1. The modification of proteins with ubiquitin is an important cellular mechanism for targeting abnormal or short-lived proteins for degradation. Ubiquitination involves at least three classes of enzymes: ubiquitin-activating enzymes (E1s), ubiquitin-conjugating enzymes (E2s), and ubiquitin-protein ligases (E3s). This gene encodes a member of the E2 ubiquitin-conjugating enzyme family. The encoded protein is 98% identical to the mouse counterpart. [provided by RefSeq, Jul 2008] (NCBI Entrez Gene Database, 55585)
Link: http://www.ncbi.nlm.nih.gov/gene/55585
